Organism: Schizosaccharomyces pombe
Source: Gene Ontology annotations
Aspect: molecular function
Evidence codes: EXP inferred from experiment; IBA biological aspect of ancestor; NAS non-traceable author statement

Genes annotated directly (11):
- pop23 (Rnase P/MRP subunit): contributes to, EXP (part of tRNA processing) PMID:25401760; IBA
- rpp40 (Rnase P subunit): contributes to, EXP (part of tRNA processing) PMID:25401760; IBA
- rpp1 (RNA-binding RNA processing protein Rpp1): contributes to, EXP (part of tRNA processing) PMID:25401760
- pop7 (Rnase P/MRP subunit Pop7): contributes to, EXP (part of tRNA processing) PMID:25401760
- pop100 (Rnase P/MRP subunit): contributes to, EXP (part of tRNA processing) PMID:25401760
- rpl701 (RNase MRP subunit, ribosomal protein L7-like Rpl701): contributes to, EXP (part of tRNA processing) PMID:25401760
- pop5 (Rnase P/MRP subunit Pop5): contributes to, EXP (part of tRNA processing) PMID:25401760
- rpp21 (RNase MRP subunit): contributes to, EXP (part of tRNA processing) PMID:25401760
- pop8 (RNase P and RNase MRP subunit Pop8): contributes to, EXP (part of tRNA processing) PMID:25401760; IBA
- rmp1: contributes to, EXP (part of tRNA processing) PMID:25401760
- pop4 (Rnase P/MRP subunit): contributes to, EXP (part of tRNA processing) PMID:25401760

Complexes and other annotated entities (1):
- Ribonuclease MRP complex: enables, NAS PMID:25401760

GO term: ribonuclease MRP activity
Catalysis of the site-specific cleavage of RNA by a catalytic RNA-mediated mechanism; substrates include the A3 site in the ITS1 of pre-rRNA.
Identifier: GO:0000171
Synonyms: RNase MRP
Parent terms: is a RNA endonuclease activity; is a hydrolase activity, acting on ester bonds
